# T-helper 17 cell differentiation

Organism: Bos taurus
Source: Gene Ontology annotations
Aspect: biological process
Evidence codes: IEA electronic annotation; ISS sequence or structural similarity

The process in which a relatively unspecialized T cell acquires the specialized features of a T-helper 17 (Th17) cell. A Th17 cell is a CD4-positive, alpha-beta T cell with the phenotype RORgamma-t-positive that produces IL-17.

Genes annotated directly (2):
- BATF (basic leucine zipper ATF-like transcription factor): involved in, ISS
- NFKBIZ (NFKB inhibitor zeta): involved in, IEA

Further genes annotated to more specific terms (4):
LY9, STAT3, IL6, IRF4

Identifier: GO:0072539
Parent terms: is a alpha-beta T cell activation involved in immune response; is a T cell differentiation involved in immune response; is a T-helper cell differentiation; part of T-helper 17 type immune response
Child terms with annotated genes: T-helper 17 cell lineage commitment (5)
